# Intermittent Claudication

Organism: Homo sapiens
Source: Harmonizome dataset DisGeNET Gene-Phenotype Associations
Set type: phenotype
Association: gene-phenotype associations curated from genetic association studies
Measurement: genetic association by data aggregation from genome-wide association and other genetic association studies

Genes (58):
- ABCC6 (ATP binding cassette subfamily C member 6)
- ACE (angiotensin I converting enzyme)
- ACR (acrosin)
- ADRB2 (adrenoceptor beta 2)
- AGXT (alanine--glyoxylate aminotransferase)
- AGXT2 (alanine--glyoxylate aminotransferase 2)
- ALDH7A1 (aldehyde dehydrogenase 7 family member A1)
- ANGPTL6 (angiopoietin like 6)
- BAD (BCL2 associated agonist of cell death)
- BAK1 (BCL2 antagonist/killer 1)
- BAX (BCL2 associated X, apoptosis regulator)
- BBC3 (BCL2 binding component 3)
- BCAR1 (BCAR1 scaffold protein, Cas family member)
- CASP3 (caspase 3)
- COL2A1 (collagen type II alpha 1 chain)
- COX8A (cytochrome c oxidase subunit 8A)
- CRP (C-reactive protein)
- DHX40 (DEAH-box helicase 40)
- EIF3E (eukaryotic translation initiation factor 3 subunit E)
- ENG (endoglin)
- EPAS1 (endothelial PAS domain protein 1)
- ESR1 (estrogen receptor 1)
- F5 (coagulation factor V)
- F8 (coagulation factor VIII)
- FGF13 (fibroblast growth factor 13)
- FGF2 (fibroblast growth factor 2)
- FURIN (furin, paired basic amino acid cleaving enzyme)
- GABPA (GA binding protein transcription factor subunit alpha)
- GSTK1 (glutathione S-transferase kappa 1)
- HIF1A (hypoxia inducible factor 1 subunit alpha)
- HLA-A (major histocompatibility complex, class I, A)
- HLA-DRB1 (major histocompatibility complex, class II, DR beta 1)
- HMGB1 (high mobility group box 1)
- IL6 (interleukin 6)
- JAK2 (Janus kinase 2)
- KLRB1 (killer cell lectin like receptor B1)
- LMNA (lamin A/C)
- LPA (lipoprotein(a))
- MDM2 (MDM2 proto-oncogene)
- MPL (MPL proto-oncogene, thrombopoietin receptor)
- MTHFR (methylenetetrahydrofolate reductase)
- NFE2L2 (NFE2 like bZIP transcription factor 2)
- NHS (NHS actin remodeling regulator)
- NLRP1 (NLR family pyrin domain containing 1)
- PADI4 (peptidyl arginine deiminase 4)
- RBM45 (RNA binding motif protein 45)
- SERPINE1 (serpin family E member 1)
- SIRT2 (sirtuin 2)
- SLCO6A1 (solute carrier organic anion transporter family member 6A1)
- TET2 (tet methylcytosine dioxygenase 2)
- TIMP2 (TIMP metallopeptidase inhibitor 2)
- TNF (tumor necrosis factor)
- UGT1A1 (UDP glucuronosyltransferase family 1 member A1)
- VCAN (versican)
- VEGFA (vascular endothelial growth factor A)
- XYLT1 (xylosyltransferase 1)
- XYLT2 (xylosyltransferase 2)
- ZMPSTE24 (zinc metallopeptidase STE24)

Link: https://www.disgenet.org/browser/0/1/0/C0021775
